GO term: positive regulation of blood coagulation
Species: Rattus norvegicus
Database: Gene Ontology annotations
Description: Any process that activates or increases the frequency, rate or extent of blood coagulation.
Identifier: GO:0030194
Synonyms: up regulation of blood coagulation; up-regulation of blood coagulation; upregulation of blood coagulation
Parent terms: is a regulation of blood coagulation; is a positive regulation of coagulation; is a positive regulation of wound healing; is a positive regulation of hemostasis
Regulates: positively regulates blood coagulation
Child terms with annotated genes: activation of blood coagulation via clotting cascade (3); negative regulation of fibrinolysis (8); phosphatidylserine exposure on blood platelet (1)
Aspect: biological process
Evidence codes: IBA biological aspect of ancestor; IDA direct assay; IEA electronic annotation; IMP mutant phenotype; ISO sequence orthology; ISS sequence or structural similarity

Genes annotated directly (7):
- Emilin2 (elastin microfibril interfacer 2): involved in, IBA; IEA; ISO
- F2 (coagulation factor II, thrombin): involved in, IMP PMID:20664909; IBA; ISO
- F2r (coagulation factor II (thrombin) receptor): acts upstream of or within, ISO | involved in, ISS; IBA; ISO
- F7 (coagulation factor VII): involved in, IDA PMID:12757778
- Nfe2l2 (NFE2 like bZIP transcription factor 2): involved in, IEA; ISO
- St3gal4 (ST3 beta-galactoside alpha-2,3-sialyltransferase 4): involved in, ISS; ISO
- Tbxa2r (thromboxane A2 receptor): involved in, IMP PMID:7848332

Genes annotated directly: involved in, ISO (9):
S100a9, Hpse, Serpine1, Cd36l1, F12, Cd36, Enpp4, LOC134486712, Prdx2

Further genes annotated to more specific terms (10):
- Serpinf2 (serpin family F member 2)
- Vwf (von Willebrand factor)
- Apoh (apolipoprotein H)
- F3 (coagulation factor III, tissue factor)
- Ano6 (anoctamin 6)
- Plg (plasminogen)
- Hrg (histidine-rich glycoprotein)
- Hrgl1 (histidine-rich glycoprotein like 1)
- Cpb2 (carboxypeptidase B2)
- Thbs1 (thrombospondin 1)
